# PMC4443289-molce-38-5-466-supplementary.pdf-15-MAP3K1 MAP3K1

Organism: Homo sapiens
Source: Enrichr library Rummagene kinases
Set type: gene sets mined from supplementary tables of open-access papers
Resource: https://rummagene.com/

Genes (28):
BSN, C7, GRIP2, DDX24, LYZL4, FYCO1, TICRR, SCN5A, SLC25A26, MROH2B, CLBA1, RHCG, SCAP, STAB1, FANCD2, SCN11A, DNAH1, SUSD5, HEMK1, CPLANE1, MYO10, SLC38A3, DGLUCY, DST, ACAD9,
PRKCD, CFAP92, TNFAIP2

Study: PMC4443289
